# leukotriene B4 receptor activity

Organism: Sus scrofa
Source: Gene Ontology annotations
Aspect: molecular function
Evidence codes: IBA biological aspect of ancestor; IEA electronic annotation

Combining with leukotriene B4, LTB4, to initiate a change in cell activity. Leukotriene B4 is also known as (6Z, 8E, 10E, 14Z)-(5S, 12R)-5,12-dihydroxyicosa-6,8,10,14-tetraen-1-oate.

Genes annotated directly (2):
- LTB4R (leukotriene B4 receptor): enables, IBA
- LTB4R2 (leukotriene B4 receptor 2): enables, IBA; IEA

Identifier: GO:0001632
Parent terms: is a leukotriene receptor activity
